Relations of Homo sapiens ZNF669 in curated interaction databases, through Pathway Commons

ZNF669 interacts with ANKRD27 (IntAct/BioGRID) [PMID 28514442, 33961781]; ANKRD52 (IntAct/BioGRID) [PMID 28514442, 33961781]; ANKS3 (IntAct/BioGRID) [PMID 28514442, 33961781]; ARMC7 (IntAct/BioGRID) [PMID 32296183]; BICD2 (IntAct/BioGRID) [PMID 32296183]; CABP5 (IntAct/BioGRID) [PMID 32296183]; CCDC136 (BioGRID) [PMID 32296183]; CDR2L (IntAct/BioGRID) [PMID 32296183]; CENPB (IntAct/BioGRID) [PMID 28514442, 33961781]; CEP70 (IntAct/BioGRID) [PMID 32296183]; CUL7 (IntAct/BioGRID) [PMID 28514442, 33961781]; CYSRT1 (IntAct/BioGRID) [PMID 32296183]; EFEMP1 (IntAct/BioGRID) [PMID 28514442, 33961781]; FBLN5 (BioGRID) [PMID 33961781]; FBXW8 (IntAct/BioGRID) [PMID 28514442, 33961781]; GGPS1 (IntAct/BioGRID) [PMID 28514442, 33961781]; GOLGA6L9 (IntAct/BioGRID) [PMID 32296183]; HERC2 (BioGRID) [PMID 33961781]; KBTBD7 (IntAct/BioGRID) [PMID 28514442, 33961781]; KRT27 (IntAct/BioGRID) [PMID 32296183]; KRTAP1-1 (IntAct/BioGRID) [PMID 32296183]; KRTAP10-6 (IntAct/BioGRID) [PMID 32296183]; KRTAP10-8 (IntAct/BioGRID) [PMID 32296183]; LDLRAD1 (BioGRID) [PMID 33961781]; LRP4 (IntAct/BioGRID) [PMID 28514442, 33961781].
ZNF669 interacts with LRRN2 (BioGRID) [PMID 33961781]; LTBP4 (IntAct/BioGRID) [PMID 28514442, 33961781]; MDFI (IntAct/BioGRID) [PMID 32296183]; MID2 (IntAct/BioGRID) [PMID 32296183]; MTMR4 (IntAct/BioGRID) [PMID 28514442, 33961781]; MTUS2 (IntAct/BioGRID) [PMID 32296183]; NEK7 (IntAct/BioGRID) [PMID 28514442, 33961781]; NEURL4 (IntAct/BioGRID) [PMID 28514442, 33961781]; PNMA2 (IntAct/BioGRID) [PMID 32296183]; RNF187 (IntAct/BioGRID) [PMID 28514442, 33961781]; SESTD1 (IntAct/BioGRID) [PMID 28514442, 33961781]; SIRT1 (IntAct/BioGRID) [PMID 28514442, 33961781]; SMARCAD1 (IntAct/BioGRID) [PMID 28514442, 33961781]; TARBP2 (IntAct/BioGRID) [PMID 28514442, 33961781]; TEX19 (BioGRID) [PMID 33961781]; TRAF1 (IntAct/BioGRID) [PMID 32296183]; TRIM28 (IntAct/BioGRID) [PMID 28514442, 33961781]; TRIM39 (IntAct/BioGRID) [PMID 28514442, 33961781]; TRIM41 (IntAct/BioGRID) [PMID 28514442, 33961781]; UBE2O (IntAct/BioGRID) [PMID 28514442]; USP34 (IntAct/BioGRID) [PMID 28514442, 33961781]; VIRMA (BioGRID) [PMID 29507755]; VWCE (IntAct/BioGRID) [PMID 28514442, 33961781]; ZC4H2 (IntAct/BioGRID) [PMID 32296183]; ZNF330 (IntAct/BioGRID) [PMID 32296183].